Gene list: HHF1
Species: Saccharomyces cerevisiae
Database: YeastEnrichr library GO Biological Process 2018
Set type: genes annotated to a Gene Ontology biological process

Genes (10):
FYV5, HST4, ITC1, LEU3, NPL3, OPI1, RCO1, RFM1, RPA12, STE12
